RAF activation
Rattus norvegicus, Reactome, Enrichment Map gene sets

Identifier: R-RNO-5673000.1
Note: members projected from human orthologs

Genes (34):
- Araf (A-Raf proto-oncogene, serine/threonine kinase)
- Braf (B-Raf proto-oncogene, serine/threonine kinase)
- Brap (BRCA1 associated protein)
- Calm3 (calmodulin 3)
- Camk2a (calcium/calmodulin-dependent protein kinase II alpha)
- Camk2b (calcium/calmodulin-dependent protein kinase II beta)
- Camk2d (calcium/calmodulin-dependent protein kinase II delta)
- Camk2g (calcium/calmodulin-dependent protein kinase II gamma)
- Hras (HRas proto-oncogene, GTPase)
- Jak2 (Janus kinase 2)
- Kras (KRAS proto-oncogene, GTPase)
- Ksr1 (kinase suppressor of ras 1)
- Map2k1 (mitogen activated protein kinase kinase 1)
- Map2k2 (mitogen activated protein kinase kinase 2)
- Map3k11 (mitogen-activated protein kinase kinase kinase 11)
- Mark3 (microtubule affinity regulating kinase 3)
- Mras (muscle RAS oncogene homolog)
- Nras (NRAS proto-oncogene, GTPase)
- Phb1 (prohibitin 1)
- Ppp1cb (protein phosphatase 1 catalytic subunit beta)
- Ppp1cc (protein phosphatase 1 catalytic subunit gamma)
- Ppp2ca (protein phosphatase 2 catalytic subunit alpha)
- Ppp2cb (protein phosphatase 2 catalytic subunit beta)
- Ppp2r1a (protein phosphatase 2 scaffold subunit A alpha)
- Ppp2r1b (protein phosphatase 2 scaffold subunit A beta)
- Ppp2r5a (protein phosphatase 2, regulatory subunit B', alpha)
- Ppp2r5b (protein phosphatase 2, regulatory subunit B', beta)
- Ppp2r5c (protein phosphatase 2, regulatory subunit B', gamma)
- Ppp2r5d (protein phosphatase 2, regulatory subunit B', delta)
- Ppp2r5e (protein phosphatase 2 regulatory subunit B', epsilon)
- Raf1 (Raf-1 proto-oncogene, serine/threonine kinase)
- Shoc2 (SHOC2 leucine-rich repeat scaffold protein)
- Src (SRC proto-oncogene, non-receptor tyrosine kinase)
- Ywhab (tyrosine 3-monooxygenase/tryptophan 5-monooxygenase activation protein, beta)
